GOMF_MRNA_CDS_BINDING
Homo sapiens, MSigDB 2026.2.Hs, GO molecular function

mRNA CDS binding

Exact source: GO:1990715

Members (7):
PRRC2A, PRRC2B, MIR485, RBPMS, MIR31, RBM24, UNK
